Organism: Homo sapiens
Source: Harmonizome dataset Pathway Commons Protein-Protein Interactions
Set type: interacting protein
Association: protein-protein associations from low-throughput or high-throughput protein-protein interaction data
Measurement: association by data aggregation

Genes (10):
- ZRANB2 (zinc finger RANBP2-type containing 2)
- TARBP2 (TARBP2 subunit of RISC loading complex)
- RNPS1 (RNA binding protein with serine rich domain 1)
- NRF1 (nuclear respiratory factor 1)
- UBC (ubiquitin C)
- MDFI (MyoD family inhibitor)
- NINL (ninein like)
- SRSF1 (serine and arginine rich splicing factor 1)
- CCDC85B (coiled-coil domain containing 85B)
- EIF4A2 (eukaryotic translation initiation factor 4A2)

Gene set: AKAP17A
A kinase (PRKA) anchor protein 17A. This locus encodes a protein kinase A anchoring protein. The encoded protein is part of the spliceosome complex and is involved in the regulation of alternate splicing in some mRNA precursors. Alternatively spliced transcript variants have been identified for this gene.[provided by RefSeq, Sep 2010] (NCBI Entrez Gene Database, 8227)
Link: http://www.ncbi.nlm.nih.gov/gene/8227
